myosin complex
Candidozyma auris, Gene Ontology annotations

A protein complex, formed of one or more myosin heavy chains plus associated light chains and other proteins, that functions as a molecular motor; uses the energy of ATP hydrolysis to move actin filaments or to move vesicles or other cargo on fixed actin filaments; has magnesium-ATPase activity and binds actin. Myosin classes are distinguished based on sequence features of the motor, or head, domain, but also have distinct tail regions that are believed to bind specific cargoes.

Identifier: GO:0016459
Parent terms: is a protein-containing complex; part of actin cytoskeleton
Child terms with annotated genes: unconventional myosin complex (2)
Aspect: cellular component
Evidence codes: IEA electronic annotation

Genes annotated directly: part of, IEA (6):
B9J08_000492, B9J08_001463, B9J08_005213, CJI97_000492, CJI97_001141, CJI97_005295

Further genes annotated to more specific terms (1):
- B9J08_002876
